Organism: Saccharomyces cerevisiae
Source: YeastEnrichr library GO Biological Process 2018
Set type: genes annotated to a Gene Ontology biological process

Genes (23):
- BRE1 (E3 ubiquitin-protein ligase BRE1)
- RCO1 (Rco1p)
- IPI1 (Ipi1p)
- RSC3 (Rsc3p)
- RIX1 (Rix1p)
- IPI3 (chromatin-binding/pre-rRNA-processing protein IPI3)
- EAF3 (Eaf3p)
- TAH11 (Tah11p)
- CHD1 (chromatin-remodeling ATPase CHD1)
- MET30 (ubiquitin-binding SDF ubiquitin ligase complex subunit MET30)
- RPD3 (histone deacetylase RPD3)
- SFH1 (Sfh1p)
- HOG1 (mitogen-activated protein kinase HOG1)
- SIN3 (transcriptional regulator SIN3)
- DEP1 (Rpd3L histone deacetylase complex subunit DEP1)
- SET2 (histone methyltransferase SET2)
- CTI6 (Cti6p)
- CDC6 (AAA family ATPase CDC6)
- MEC1 (protein kinase MEC1)
- MRC1 (chromatin-modulating protein MRC1)
- SLD7 (Sld7p)
- MGS1 (ssDNA-dependent ATPase MGS1)
- MCM5 (MCM DNA helicase complex subunit MCM5)

Gene list: regulation of DNA-dependent DNA replication (GO:0090329)
